Gene list: Heart Decompensation
Species: Homo sapiens
Database: Harmonizome dataset DisGeNET Gene-Phenotype Associations
Link: https://www.disgenet.org/browser/0/1/0/C1961112
Set type: phenotype
Association: gene-phenotype associations curated from genetic association studies
Measurement: genetic association by data aggregation from genome-wide association and other genetic association studies

Genes (113):
FBLN5, VWF, NPPA, IFNG, NRG1, AVPR2, HMOX1, ADRB1, PLAT, NOS2, HTR2B, GSK3B, CAT, NR3C2, VEGFA, ADRA2C, EDNRB, KAT8, EPHX2, NRIP1, PRL, TUBB, CFD, TBX20, PTGS1,
GATM, MAP2K7, RETN, ACACA, SERPINE1, ACADS, CSF2, PRKAR2B, PON1, RAC1, NOX1, NPR1, DSTN, FASN, PTH, APOC1, TNNT2, SOD1, IL1B, PEBP1, ROCK2, ATP2A2, ELOVL6, EDNRA, EDN1,
AGTR1, AVP, REN, ATP1A3, PDPK1, CYBB, NOS3, CSF3, HSPB1, SCD, APCS, TNF, FIP1L1, PPARG, CXCL2, AGT, UCP1, HAND2, GCG, PTGS2, PDGFRA, PCK1, PIK3CG, GRK2, NFE2L2,
CCN2, ATP2A1, ADIPOQ, TNFRSF1A, NPPB, SOD3, CIDEA, RBP4, PPP1R1A, GHRL, ITGB1, CRP, TLR2, OLR1, SIRT1, GPX4, TP53, CS, SLC9A1, PPARGC1A, CXCL8, POMC, IL6, SOD2, ALB,
SOX4, HIF1A, BAMBI, NOX4, MSTN, GDF15, XDH, ADRB3, ACLY, UCN2, ACE, CCL2, INS
